protein targeting to peroxisome
Homo sapiens, Gene Ontology annotations

The process of directing proteins towards the peroxisome, usually using signals contained within the protein.

Identifier: GO:0006625
Synonyms: protein-peroxisome targeting
Parent terms: is a protein targeting; is a establishment of protein localization to peroxisome
Aspect: biological process
Evidence codes: IBA biological aspect of ancestor; IDA direct assay; IEA electronic annotation; IMP mutant phenotype; ISS sequence or structural similarity; NAS non-traceable author statement

Genes annotated directly (9):
- PEX12 (peroxisomal biogenesis factor 12): involved in, NAS PMID:12096124
- PEX5 (peroxisomal biogenesis factor 5): involved in, IDA (has input SCP2) PMID:21375735; IMP PMID:9668159
- PEX1 (peroxisomal biogenesis factor 1): involved in, IMP PMID:11439091; IMP PMID:16854980
- PEX16 (peroxisomal biogenesis factor 16): involved in, IMP PMID:9837814
- HACL1 (2-hydroxyacyl-CoA lyase 1): involved in, IMP PMID:10468558
- PEX6 (peroxisomal biogenesis factor 6): involved in, IMP PMID:16854980
- PEX19 (peroxisomal biogenesis factor 19): involved in, IMP PMID:10704444; IDA (has input ABCD3) PMID:16344115; IDA (has input PEX26) PMID:16763195; IMP (has input UniProtKB:Q9JJK4) PMID:19114594
- ZFAND6 (zinc finger AN1-type containing 6): involved in, ISS; IBA; IEA
- LONP2 (lon peptidase 2, peroxisomal): involved in, IMP (has input CAT) PMID:18281296; IBA
